Organism: Mus musculus
Source: Alliance of Genome Resources curated wild-type expression
Aspect: anatomical structure

Genes expressed here (5):
- Chrnd (cholinergic receptor, nicotinic, delta polypeptide): (TS25, immunohistochemistry) PMID:11926244
- Gpx7 (glutathione peroxidase 7): (TS23, RNA in situ) PMID:21267068
- Mospd1 (motile sperm domain containing 1): (TS23, RNA in situ) PMID:21267068
- Pygm (muscle glycogen phosphorylase): (TS23, RNA in situ) PMID:21267068
- Tmem14c (transmembrane protein 14C): (TS23, RNA in situ) PMID:21267068

Structure: tongue intrinsic muscle vertical component
Identifier: EMAPA:18282
Parent terms: part of tongue intrinsic muscle
